multiple synostoses syndrome 1
Homo sapiens, Rat Genome Database disease ontology annotations

A multiple synostoses syndrome is characterized by multiple joint fusions, usually commencing in the hands, conductive deafness, and characteristic facial features, including a broad, tubular-shaped nose and a thin upper vermilion and that has material basis in heterozygous mutation in the NOG gene on chromosome 17q22.

Identifier: DOID:0081317
Synonyms: DEAFNESS-SYMPHALANGISM SYNDROME OF HERRMANN; FACIOAUDIOSYMPHALANGISM SYNDROME; SYMPHALANGISM-BRACHYDACTYLY SYNDROME; SYNOSTOSES, MULTIPLE, WITH BRACHYDACTYLY; SYNS1; WL SYNDROME
Parent terms: is a brachydactyly; is a multiple synostoses syndrome; is a Distal Symphalangism; is a Deafness
Evidence codes: IAGP association of genotype and phenotype

Genes annotated directly (2):
- GDF5 (growth differentiation factor 5): IAGP PMID:16532400
- NOG (noggin): IAGP from ClinVar; IAGP from OMIM; IAGP PMID:10080184; 2 more
